Organism: Mus musculus
Source: MSigDB 2026.2.Mm, Mammalian Phenotype Ontology

Members (92):
1600014C10Rik, Abcd1, Abcd2, Afg3l2, Als2, Ap5z1, Aspa, Atp8a2, Borcs7, Cacna2d2, Cfap276, Chp1, Cisd2, Clcn1, Clcn2, Cln6, Cln8, Clp1, Cnp, Cntf, Csf1r, Ctsd, Dhtkd1, Dock3, Dst,
Epg5, Epm2a, Fuca1, Galc, Gars1, Gjb1, Gnptab, Gt(ROSA)26Sor, Herc2, Hgs, Hsd17b4, Hspb8, Ighmbp2, Kcnj10, Kif1a, Klc1, Lpin1, Lpo, Lrsam1, Lynx1, Mag, Matr3, Mdga2, Mtcl1, Mtmr2,
Ndufs4, Nefh, Nefm, Nemf, Nkx6-2, Nmnat2, Npc1, Opa1, Opa3, Optn, Pla2g6, Plp1, Pmp22, Psap, Pycr2, Rab18, Reep1, Sacs, Scn8a, Slc12a6, Slc33a1, Slc9a1, Sod2, Spg11, Spg7,
Sptbn4, Sptssb, Stmn1, Stxbp1, Tbce, Tecpr2, Tmem184b, Tubb4a, Ubap1, Ube4b, Uchl1, Uchl3, Usp14, Vapb, Vegfa, Zfp106, Zfyve26

Set: MP_AXON_DEGENERATION
retrogressive pathologic change in the single process of a nerve cell
Exact source: MP:0005405
